abolished cell population growth on proline nitrogen source
Schizosaccharomyces pombe, PomBase single-locus phenotype annotations

A vegetative cell population growth phenotype in which a cell population does not grow in a medium containing L-proline as the nitrogen source.

Identifier: FYPO:0003252
Synonyms: abolished vegetative cell population growth on proline nitrogen source; cell population growth on proline nitrogen source abolished
Parent terms: is a abolished vegetative cell population growth

Genes whose perturbation gives this phenotype (1):
- gaf1 (DNA-binding transcription factor, nutrient sensing, zf-GATA-type Gaf1): gaf1delta (deletion, cell growth assay) PMID:26152587
